Organism: Homo sapiens
Source: Harmonizome dataset GTEx Tissue Gene Expression Profiles (part 2 of 3)
Set type: tissue
Association: gene-tissue associations by differential expression of gene across tissues
Measurement: gene expression by RNA-seq

Low expression, continued:
PPEF2, GLA, FAM131B, KLF7-IT1, ZNF674, COX11P1, SH3BP5, C21orf91-OT1, MIR5010, HECA, FAXDC2, PXK, STAG3L4, BST1, CDC23, BCAN, KLHL25, RAC1P2, SYNJ1, TUBA1B, BID, TCEANC2, UBE2E1, C9orf78, CCZ1,
CCDC106, THAP2, HIGD2A, LDLRAD4-AS1, HCG23, C1orf74, CLTB, SGTB, COPS5, CMC1, SPOP, MFAP3, LRCH3, TLK2, CCNP, ELP6, FKBP8, TCAP, PITHD1, BIRC7, PLA2G15, CMAHP, KCNJ2, PTGS2, NIM1K,
NHLH1, ZER1, PIF1, CUEDC2, NEK7, GNAI2, RNF25, CISD1, HMGN1P18, C12orf42, ANAPC10P1, BANF1P3, TSLIG3A, TRAPPC6B, FBXO34, TERF2IP, ARLN, PARK7, SLIRP-OT1, NDUFV2P1, SIRAL1, HTATSF1P2, SMAD7, NCKAP5L, SLC9A6,
RMC1, CEP170P1, OAZ1, MIR3661, CPNE8, H3C10, ASB7, CPSF3, ROBO1, DOCK11, AKR1C8, PRKCE, GNLY, CHORDC1, NRN1, HMOX1, PHF19, ORC6, CCNA1, PDK1, THUMPD3, CABLES2, CTPS1, MPHOSPH6, CDYL,
CD55, UBE3A, ATP5MF, HNRNPLP2, COPS8, DHX38, METTL6, DEGS1, PPIHP1, ZNF227, RTF2, CC2D2B, FBXW4P1, CDC5L, MICU2, SNRPD1, TAL1, RASGRP2, KDM4B, XRCC4, CA1, GUF1, MFSD2A, LINC01193, ZNF543,
HARS2, NT5E, ADO, LRRC20, TENM1, CHCHD1, SCNM1, ZNF155, WDR1, ANKLE1, CLPX, CERS6-AS1, IL21R-AS1, NKRF, MKRN6P, ZNF304, SLC4A1AP, SLC16A6, BROX, CYP8B1, ASB1, INPP5D, MFSD11, JARID2, RB1,
GFOD1, JDP2, UBAP2L, MEF2A, DYRK1A, TPK1, TAOK1, GOLGA6A, AK2, GRAP, LINC00607, PIPSL, C14orf39, RRP8, STARD9, PNO1, HSDL2, TMEM168, KIR3DL1, RPL29P14, GAPDHP40, ZNF668, CALM3, PPP1R12A, ZNF460,
UBN1, AGBL5-AS1, NINJ2, ISCA1, C5AR2, ATE1, ST6GALNAC3, DEPDC5, BRICD5, STON2, HIRA, PPP2R5C, FAM43A, PDCL3, DENND6A, ARPP19, ELMO1-AS1, RIN3, DISC1, CD200R1, SUGP1, COQ5, CDA, SKI, HBEGF,
FRMD6-AS2, SLC4A7, ADH5P4, PPP6R2, TFDP2, PARVB, CEP57L1, PNRC1, TRPS1, TMA7, AMFR, KEAP1, MRPL15, ATP5MC1, MIR5187, MAPK6, CCDC150, EIF4G2, BRCA1, SKIL, SAP30, TIPE1, COX14, AKAP8L, NHP2P1,
SHOC2, KLHL20, BANF1, EFCAB14, RPRD1B, WDR82, LY96, TRAPPC13, GFRA2, LRRC38, USP28, POLG, DLD, ZEB2, NSMCE2, USP4, BRK1, SETD3, ENO3, CALM1, CNOT2, PDCD6IP, SNRNP40, DLST, PMS2P4,
SEPTIN7P6, MARCKSL1P2, MIGA2, AP2S1, C8orf58, ARHGAP25, MBD3, RNF8, MGLL, GPR183, HNRNPCP1, NCOA4, MYL12B, AMBRA1, TSFM, ARAP3, CENPH, UQCRC1, CRTC2, NEDD4, PRKAR2A, GPA33, SNX1, HIRIP3, USP39,
ZDHHC19, GPAT3, CNTNAP4, RABIF, ANAPC10, BEND4, PKMP1, PLB1, DGKD, RPL18AP2, PPIAL4A, HIC1, RCHY1, GAPDHP44, STAT1, CAPNS1, ARK2C, ENO1, PPP3R2, HRH4, PPP1R7, PPM1B, SNX12, ZMPSTE24, COQ6,
ASAH1, ZNF235, UBE2A, ECHDC1, NDUFS3, AHCTF1, VPS26A, ANKFY1, CLTCL1, CMTM5, GPR61, SFMBT2, ALDOC, TCF12, FAM78A, RCOR1, PTPN11, BPI, MROH9, GPER1, PDLIM7, MED10, LINC00334, KCTD2, RARA,
CPSF2, ATP6V1F, FTSJ3, NRGN, TNNC2, SLC35F6, CHCHD2P6, MLLT1, RFX5, RPP30, FBXL3, CDC73, INKA1, TTBK2, TSLP, TSR2, NASP, ADD1, ENPP6, IRS2, NLRP1, ROCK1, KCNG2, LHCGR, PSMC3,
RAB18, PSME3IP1, HNRNPAB, NDUFAF5, MTERF3, POR, BAP1, UBALD1, KRT12, TMEM14B, DNAJC13, UQCC1, AZU1, TRIM72, PDE12, COPA, RYR1, INPP4A, ST6GAL1, PTCD3, RO60, SNX18, DDX19A, ANXA2R, SEM1,
CGGBP1, TCF4, MPHOSPH9, EHBP1L1, DENND5B-AS1, IL21-AS1, SLC7A5P1, POLR2K, UPF3B, DOHH, HMGB2, SCUBE1, TERF2, PPHLN1, CHCHD4, NCBP2, GOLM2P1, SMIM29, GPR79P, S1PR1, PEF1, OPA3, PSME4, GUCA1B, OBI1,
TMEM14DP, NSUN2, UBE2MP1, CLPP, SUFU, NTMT1, INPP5A, TMEM252, PRNP, C11orf68, CAMK2A, OXR1, TOPORS, SMG1, MRPL44, TSG101, SLAIN2, POLR3H, MYL4, LMBR1, SENP2, ATP10A, RHEBL1, DAP3P2, PAFAH1B1,
NDUFAB1, CES2, SLC24A4, NDUFS5, RBM15, GPX1, BCCIP, DCP1A, IHO1, NKIRAS2, C2, C3orf38, OXT, TP53RK, SLC25A30, GFM1, SCAF4, VWCE, NPLOC4, RNA5SP296, IPO13, LIMS1, DLGAP1, ARL4A, TACC3,
PTPN12, BAG2, ANKRD55, EXOC5, GIMAP2, GPX1P1, KLHL5, PEPD, CAMSAP2, PRMT1, NKIRAS1, OSBPL8, MAPK12, GNG10, VPS29, AMZ2, ORC3, MTRFR, ZNF790, RNF126, CEP97, KATNA1, ZNF143, GPATCH11, CYP17A1-AS1,
PJA2, MRPS25, SLC9B2, SRP9, ESF1, ZNF407, BRIX1, CAMK2G, ITFG1, MDGA2, BRMS1L, ATF7IP, TERF1P5, CSE1L, ZFAT-AS1, TARDBP, SERPINB9, DUSP2, HSPA7, FAM110B, DENND3, ACTR1A, MIR3605, SLCO3A1, ERH,
MIR210HG, DUSP7, ATXN2, SMG6, GPBP1, ROMO1, TAX1BP1, GPS1, NUP153, HERC3, LRRC8C, TSPOAP1-AS1, EMC1, ITGAE, KDM4D, RAB33A, LYG1, P4HA1, POLR2C, ARMC8, IST1, CCDC92, NINJ1, TMIE, TRUB1,
HNRNPCP4, TACO1, ESCO1, RHOA, COQ2, SLC6A6, TRAF6, OVCH1, MRPL35, NFIL3, TCAM1P, MAP4K4, CELF2, MAPK6P3, RNF34, GRK7, ENDOD1, INCA1, GSTM2P1, FCHSD2, PHOSPHO1, SNCAIP, CDH13, ELOVL3, EIF4ENIF1,
ADH5, GABRD, RAB12, SLC12A6, XRCC5, ANKS1A, LRCH1, USP12, H2AZP3, OSGEPL1, WAC, PSIP1, BECN1, RPTOR, ZNF773, H2AC18, USP25, ASXL2, WBP11, RAD51C, TIMM21, SF3B6, SLC16A4, GTF2F2, PEBP1P2,
BRAP, ABTB1, NDUFAF4, DDX24, RBP3, RANBP9, PTPN4, SNAPC3, KLHL38, LHPP, ANAPC7, ZBTB35, TECPR2, DNM1L, TMEM135, MALT1, CIAPIN1P, SNX5, MRPL49, GCLM, CAMTA1, NUCB1-AS1, CYP2U1, PSMC6, RNF41,
SH2D5, DCP2, L3MBTL2, PAK1IP1, NDUFS6, PKNOX1, TRAPPC1, HNRNPL, HIPK3, MRFAP1L1, ITPKB-IT1, H2AZ1, FLT3LG, CCNJL, NUP42, CASP3, MIMS2, CREBRF, SRL, LINC02913, NCR1, HK1, RHOQP3, ERCC6L2, DST,
SCARF1, VWA8, KBTBD4, ZNF106, STX6, RYBP, EHMT1, GYS1, PBXIP1, TTC4, NPIPB5, GTF2A1, ICAM5, C9orf40, SLC22A4, SDK2, APLN, CENPL, FYN, RPL32P1, TNFRSF13C, TIMM44, DNAJB5, NDUFB2, PIRAT1,
MAP7D3, PKD1L3, POC1B, DNMT1, MRFAP1, PSPC1P1, TM6SF1, FGL2, BAZ1B, PIK3C3, TOP2B, TIMM29, ATAD2, PPP2R1A, SNRPF, CWC27, BMPR2, ITPRIP, EEFSEC, CSTB, GPR137, GP1BA, XRCC6P2, TAS1R3, SCPEP1,
KAT7, NFS1, CFLAR, PXT1, SART3, PIP4P2, PGAM4, SMYD3, CTR9, OTUB1, STIM1, SNU13, STS, RCN1, KPNB1, ZNF146, VPS8, PHTF2, CRB2, MAP1LC3A, MAP7D1, CFL1, INO80, MRPL19, SH3RF3-AS1,
METTL8, TMCC3, ADORA2A, LRRIQ4, BPNT1, FGF13, NRROS, ATP6V1H, NIF3L1, NUBPL, SEPTIN6, LINC02902, CCT2, GGPS1, EMP3, TOX4, ZNF614, RPL7L1, ZCCHC17, NELL1, TPP2, IPO11, WDTC1, SOS2, PPP1R8,
ZNF200, PSPC1, CACNA2D3, SLC38A7, ZNF134, MYL5, KLHL18, PFKM, WDR82P1, DLX6-AS2, SERTAD3, RNF14, RAB6C, OCIAD1, EPS15L1, ARHGAP42, TPP1, MFAP1, SP140, PCNPP1, TOMM22, UBE2D2, MRPL1, TICRR, SULT1A3,
ITSN1, MRPS31P2, ATOX1, DNAH17, SLIRP, PFKP, ZNF416, SLC15A3, ZNF367, CLPTM1, PPP1R2, GALNS, MB21D2, CHMP4B, TSLIG3B, PFDN1, COPS7A, PNMA1, DPP8, LINC00555, MIR3907, KRTAP4-2, POLE4, OXCT1, PGAM1,
ABCF2, CBX1P3, ATP5MC1P1, PPP1R2B, HMGB1P20, MBD5, SLC25A12, OOSP1, RCBTB2P1, DTNBP1, BDH2P1, BTBD10, PIGS, TMEFF1, PKM, INPP5K, NPR2, BCAR3, GPATCH2L, MTOR, MTSS2, MKKS, RNPS1P1, OXCT1-AS1, NAA30,
RNPS1, CFP, PAICSP5, MPDZ, ALDOA, PSMB5, EIF5, CBX1, RPA3, FAM217B, N4BP2L2, RNA5SP244, AMZ2P2, BLVRA, PLXDC2, RENBP, LEPROTL1, DEXI, USB1, HNRNPR, AP2B1, PLEKHM2, ANKRD27, RNH1, SPART,
OR51A9P, SMARCE1P1, APLP2, TTC32, SLU7, SLC7A6OS, OR14I1, ZEB2-AS1, NTF3, TLK2P1, MIR3655, NIN, MRPL36, LNPEP, ELOVL5, ZKSCAN2, STPG4, CASQ1, HAUS6, SLCO4A1, MRPL41, PTTG1IP, RPL39L, PDCL3P6, NUP93,
THAP8, ASH1L-AS1, PRDM2, RBMXL3, RNF6, CYRIA, MTLN, UBE2D3P2, SYNJ2BP, ADI1, PPFIA1, HNRNPA1P24, SRXN1, GAPDHP51, TIAM2, ALS2, RPS8P6, MAGI2-AS3, NXPE3, ZNF511, VAPA, EIF2B2, BSG, CCZ1B, HEATR5A,
PDHX, ATP5ME, HNRNPA1P26, HNRNPA3P12, PTS, SNX29, FCGR3B, CYSLTR2, PLEKHM1, MICOS13, HLA-DOB, ATP1A4, RYKP1, CFAP20, TMEM242, RNF141, STRN3, HLF, PLEKHA2, URGCP, PLCL1, CLEC1A, CHMP6, NBPF22P, DLG1,
SETP17, ARHGAP35, HDAC5, TYW2, STAT3, RTN4IP1, TBC1D2, ZNF613, TBL1XR1, LAMP2, ZC3H11A, LINC00477, ATP6V1B2, ZNF18, MADD, DEDD, LSM3P2, MTFR1L, KCNJ12, DCTN1, MVB12B, TSC22D2, GMFB, ATP6AP2, OGA,
PRDM10, CYP1B1-AS1, IREB2, SGCD, FXYD7, EZH1, VMO1, TRDC, RNF185-AS1, HSPD1P10, MTMR9, HCG11, TMEM167B, HLA-F, HUWE1, C19orf18, POC1A, VPS35L, ADAMTSL4, VTI1A, CEP128, EME1, TFCP2, CARD16, LINC00525,
WFDC1, DHODH, IARS2, S100A7, PKIA, UPB1, EBLN1, ARL6IP5, PIP4K2A, PSME3, CHI3L2, ADGRB2, HCFC1R1, PPIAP3, COPS4, NAP1L5, CD99L2, QNG1, DUSP5, MAPK3, DPF2, GNB4, PLCG1, LSM12, TAF6,
ZBTB38, SLIT2-IT1, ABRA, PDZD11, RNF17, C1orf21, FDX1P1, SDCBP, RPL21P42, MASP1, NLRC3, SDHB, PRR32, VPS72, AKR1B1, PPP1R3F, TLN1, CUL5, HIF1A, NPM1P9, DPRXP6, CLIP4, FHIP2A, CAMK1, NAP1L1,
SAFB, GANC, SOX2-OT, KREMEN1, PRPF18, PHRF1, ENTPD1, BRCC3, PHKG1, MAST2, TOX2, SP2, GTF2H5, ZNF256, C1orf162, RAB2A, FIS1, MCM6, SMIM13, DIPK2A, SYMPK, CFL2, TUBB, CBLN3, AK5,
GATA1, TRIM23, RBMS3-AS3, PKIG, DNAJA1, PPP2R5D, VSTM4, TMTC1, PNPLA1, CLIP1, TIMMDC1, TP53TG5, FERRY3, RBM34, PIGX, CPNE2, SMG8, MYO9A, NQO2, CNTNAP3, CHST2, PSMD10, SNAPC5, UNG, IER3IP1,
COL24A1, GRPEL2, ABHD4, DIO1, AK3, MAPRE3, TRAV22, SLC6A7, UBL7, DDX10P1, FBXO42, TBC1D10B, COA5, WASHC2A, ARHGAP15, ADAMTS7, ASMTL, MIR637, BASP1, DHRS7, KLHL6-AS1, CIP2A, HIP1, EID2, ACAD9,
CHCHD3, DDAH2, LRRC4, IKBKG, SMC1A, IFNGR2, NR3C1, RACGAP1, DNM1P46, PRCP, EPG5, FOXG1, UBXN6, KLF7, MZT1, RARB, DERL1, HIGD1AP1, EIF2B3, NDUFC1, CYCSP10, PRPF4, ETV3, YIF1B, STX8,
PARGP1, LYSMD3, GNS, SMARCE1P2, FAM53B, KIAA1586, CCT7, PMVK, DCUN1D5, SMG9, GPR153, ZFYVE26, DCAF13P3, ZMYM5, MAP3K3, FABP2, PMF1, HES7, LRWD1, CENPQ, CAST, ANKRD29, PSMB9, PPP2CB, POU2F1,
CRADD, SRPK2, AGO2, RPP38, TMEM170B, RNF5, IMPG2, GPANK1, RSF1, RHOQP2, MAP3K2, SLC1A7, H2AC8, S100A6, COL6A4P1, ELOCP2, RILPL1, WASHC2C, FBN2, METTL13, TNFRSF1A, STOML2, ZMYM2, MGST3, NRF1,
LINC00243, FAM178B, RHOXF1, FAM161B, KRT18P60, PIN4, MAPKAPK2, KIF16B, MKRN5P, WDR47, DAZAP2, TRAPPC9, IL22, DMC1, RBM24, TMEM273, PURB, SRF, ST13P5, ZNF35, RGS10, LGALSL, SMC2, DPP9, NCKIPSD,
ZNF419, PCNPP5, BARHL2, ZNF609, CLIC2, SELENOT, ZFAND4, COMMD8, DCAF15, GSTCD, S100A5, VMA12, IQCJ-SCHIP1, BTN3A3, TNXA, ZBED11, WDFY1, TOB1-AS1, HCG4P11, GNG2, COMMD7, MATR3, CIART, RAD54L, CHD1L,
RAB34, SAP130, ZFP36, ALKBH8, FBXO40, THSD1, DNAJC9, PSMB7, OR10AB1P, FHL2, PFN1P1, ZNF267, NACC2, OBI1-AS1, DHX35, TOR1AIP1, PSMD12, KIF2C, AKR1C7P, RRN3, MIR155HG, DDX39A, SAMD1, TSPAN5, DACT3,
NDUFS8, VDAC1P1, CHM, AEBP2, ENTPD5, SLC5A12, CALHM6, NIPSNAP3A, NCOA1, CCDC12, CSNK2A1, TAF12, IFITM1, STAMBP, TTC9B, MTA2, TWSG1, HSBP1, CEP63, ZIK1, ZNF230, PEA15, ELF2, KAT2B, PSRC1,
OTUD6B, SNORA53, ZNF576, CLEC4GP1, NPEPPS, RNA5SP216, ARPC4, LYRM1, RTCB, H3C2, RBMS3-AS1, ASH2L, HDGFL2, ARHGDIB, GOT2, CTBP2P7, RN7SKP5, LDHAP2, HECTD1, JAK2, LCN8, NCDN, IL6ST, H2BC4, HSPB3,
ATPAF2, FHL1, UBE2V1, GLDC, AP1S2, ZDHHC5, MAD2L1, SYTL2, NBPF4, ZNF644, RTL8C, MRPS36P1, GATD3, NAAA, FKBP15, CECR7, HLA-A, MOB1A, EMC4, CCDC117, ACR, SLC30A3, MOB2, PALM2AKAP2, LINC00515,
FLYWCH1, DONSON, ST13P15, MXD1, GDF5, TRAK1, BICD1, PIK3CA, STX16-NPEPL1, CHCHD2, PMS2, ZFR, PPP1R17, TSLIG1, TRPM7, MAU2, RITA1, ZNF584, DMRTA2, ROM1, HAPLN3, RHOQ, SMAD2, C1QTNF12, ERC1,
PZP, GPATCH8, FAM9C, RNF185, LRRC39, NCOR1, MTF1, EIPR1, MIR4458, SIRPA, TBL1X, ANKRD19P, P2RY14, USP8, AP1G1, ZCCHC24, MIR3917, FAM185A, OSTF1, ACTB, CXCL10, C5orf34, ANAPC15, UBFD1, MED14,
RPL13P5, CSK, HMGN1P30, MTRES1, CETN3, ARHGAP20, AGK, PDE7B, FBXL17, PROCA1, ATP5PF, BATF3, ZRSR2, SATL1, ARL10, CCDC89, DGCR6L, TLE5, IGHV3-41, PRKAR1B, IFNGR1, CD247, SPC24, NDUFA5, NME4,
AKAP6, ATP1B3-AS1, SLC2A1, NCAPG2, CIPC, CDIN1, MAGOH, METTL2B, PRR11, XPO7, RPS19P3, TSC22D1, GABPA, DYNLT5, ZNF672, COX11, AURKC, MOB1B, TMCC2, H2BC9, PRRG1, PDE4D, PBDC1, NCK1, GPR137B,
MPIG6B, MTND1P10, GNB1, METTL9, TCEAL7, RNF115, CYP26B1, LRRC42, PHF21A, LPAR6, LRRC30, ADRM1, KBTBD13, FANCM, NCOA6, IL17B, PAXIP1, HMGN4, MNMIP1, TMEM244, GBP7, DGLUCY, POT1, CRIPTO, CYP1B1,
RIT1, LBH, KCTD7, ACTR10, OMG, PAIP1, KIR2DS4, ITGA7, GNPDA2, PDS5B, PPP1R3B, FMR1, C8orf76, IFIT2, MAST4, DGUOK, USP7, ZNF487, STRADBP1, IFI16, PLCD4, PHF24, ITGA9, RPE, ACTR3,
RUMY1, NDUFB2-AS1, UXS1, TAS1R1, ENSAP2, TERF1P4, UBTD1, AFAP1L1, OTUD7B, C11orf58, CFLAR-AS1, LIN37, DNAJB1, PVALB, ME1, KCNJ2-AS1, UTP3, NKAIN2, FARS2, CPNE5, TNIP2, NSRP1, RHOT1, CNOT9, ZFPM2,
DNAJC11, FUS, NPIPB3, PCA3, ZNF585A, STRN, ABCA8, SNRPC, CSPG5, STAT5B, COL7A1, NCR3, MOCS2, GPSM2, CTSF, RCBTB2, EXOSC9, CAMTA2, DCTN5, PDE6G, AKAP12, MAIP1, STARD4, INKA2, TRANK1,
DCTN1-AS1, TBPL1, BMP2K, TGFBI, SUCLA2, CALHM5, GEMIN2, SNX16, PRPF8, SLC8A1, MRPS28, H3C4, RPA1, HEXIM1, VEGFC, SMIM8, VSIG10L, STX10, ST3GAL3, IBA57-DT, TBKBP1, PCAT4, SPRYD7, TAS2R42, ZNF567,
NIT2, FMNL3, HERC1, HSF2, AKIP1, PSMD4P1, NMNAT1, SLC25A33, NRP2, CYTH3, CYP11A1, KCTD10, VPS35, ANK2, GDF11, VPS39, BRD4, C9orf57, SH2D3C, FBXL19-AS1, SNW1, DIS3, RHOBTB2, KAT6A, SLC36A4,
MTMR10, SMARCA2, FTH1P8, E2F6, ZNF638, GDNF, SPOPL, RPS6KA3, NPIPB11, SGMS1, FUNDC1, SBNO1, CLEC3B, SEH1L, FGF13-AS1, TNFRSF8, MRPL22, AFF4, DESI2, SDHAF4, KIAA1143, DPEP2, WDR33, SKA2, CST7,
ZNF71, MEX3B, PYGL, GZMM, SHCBP1, PRMT5-AS1, SLC7A6, KDM3B, RSPH9, LMNB2, H2AC11, LRRC23, NARS1, CRY2, GTF2E1, FERMT2, DCUN1D2, CPED1, GDI1, CDC50CP, FCRLA, MFF, CMTM3, DDIT4L, UPRT,
RNMT, TENT4B, SNORD17, EPSTI1, RND3, EAPP, CTDNEP1, VN1R28P, SNX19, GLIPR1L1, TSC22D3, ADAMTSL5, MRPL21, FAM168B, HDAC9, LYL1, ENTPD1-AS1, SH3GLB1, TSHZ3, HGF, MRPL16, TCP1, ITPR1, HPF1, FSCN1,
PIGU, IFI27L1, ACOT7, MYO16-AS1, PPIL3, NEURL2, MEI1, NDUFB7, FBXO11, LRRC3B, CNPY4, AMELX, MSRB3, TULP2, WASHC5, ST13P13, SPARC, ATP2A2, KLHDC8B, USF1, B2M, SOCS5, FKRP, GOLGA5P1, PLIN2,
HNRNPA1P27, RALY, EIF3KP1, CCDC3, HLA-E, NUP98, KANSL2, TRGJP1, AP3M2, TMEM143, PCYOX1, MIR646HG, KIF17, LDHAL6B, STX12, LSM14B, FAT4, ARPC3P5, SLC14A2, EBNA1BP2, SPATA25, TAS2R18P, CCT5P1, RAF1, RBBP6,
MIR4742, ING1, AGPAT5, MED15, SH3BP5-AS1, PLEKHO2, METTL4, ST8SIA1, SLC25A28, C2CD3, ITM2B, ACOT9, TAPT1, ELAC2, HIF1A-AS1, COX20P2, DIRC3, RAB3IL1, PORCN, ERI3, TEX10, TNXB, DLL4, RC3H1, ZC4H2,
LDHAP4, LINC00685, CACNG8, TNFRSF25, NORAD, RSRC2, ID2, GNE, ETFA, SLC25A23, SNX20, CD109, HMOX2, CYP2F2P, ADNP, STX7, PAFAH1B2, PLEKHM3, ACTN3, ECD, TCF7L1, ACO2, SLC67A1-AS, TIE1, SESN3,
PDE2A, ZFHX3, XKR5, MYO9B, ERF, OLAH, PIK3IP1, OTULIN, ELMOD3, BMPER, STEEP1, ZNF286A, CBLN2, DACT3-AS1, TNPO3, UGT3A2, PRRC2A, KCNIP2-AS1, VASH2, SLC35B4, NLGN3, CCNK, EID2B, EFHD1, CHCHD2P2,
ILKAP, TRA2B, VAPB, RNU6-16P, PTPN9, TDRD10, SUGCT, H3C6, TAS2R15P, SP3, H2BC14, OR7A5, BMS1, CDC25B, RABEPK, CROT, VCF2, KLF2, WDR24, TTF1, PLIN3, LDHA, NUDC, ABHD16A, YPEL2,
LY6G6C, REDIC1, METTL2A, GABRR3, FIG4, MAPK1, ZBTB44, TANGO2, RERE, ZBTB1, ATL2, PEX12, TMEM14C, CFAP58-DT, C3orf86P, H2BC3, UBE3B, ZNF81, DENND2A, ZNF530, RPL21P135, HMGN2P4, SNX4, IFITM10, CDC40,
CHODL, SFXN1, ACOT1, FLYWCH2, NUP88, MALRD1, HIF1AN, DCTN6, CWF19L2, VAC14-AS1, SCN5A, RDH5, ZFAND5, SEC14L1, VPS26C, MDGA1, ARRDC2, PDCD7, ROCK2, MED13, DOK6, CRYM, LIPN, CALM2P2, MEF2D,
AIMP2, PAICS, GAPDHP47, DOC2GP, ITIH3, DUSP11, ACYP2, MECP2, PHEX-AS1, LINC00882, GIMAP8, LDB1, PITPNB, API5, LITAF, ZDHHC7, EPM2A, ERVK3-1, FNIP1, MED21, PVT1, SEPHS1P4, SNX17, TP53BP2, UBE3C,
BUD31, TRAFD1, TRAF2, MACROD2, HABP4, MIR3188, ANAPC13, EPB41L3, DFFA, MORC3, KRCC1, PHACTR2, HDX, PSMA6P2, LARP4B, BAK1P2, PDSS2, TMPRSS5, EFNB2, TTYH3, FAM120B, TMEM184B, GINS4, CSTF3, GLIPR2,
RALA, SPMIP2, NFYB, NAALADL1, R3HDM1, EMSY, MROH8, IFT54, CAPS2, USP15, FOXO4, SEC24B, NOS2, CYP1A1, DLX6, MLH3, PITPNA, ANLN, DYNLT3, RP2, GLRX3, DSN1, HENMT1, RBM22, RAP1B,
PILRA, RAB30-DT, LACTB, PTPRE, PTPA, FOXN3, THYN1, RILPL2, SLC2A8, POLB, DMAC1, GPSM3, CRK, CLCN6, ZNF385B, RPL31P2, ODF2, MIR3667HG, RGS12, PRAP1, TNRC6C, SLC22A14, DDX23, TSEN15, TDP2,
ARHGEF2, GINM1, PRMT5, CBFB, PANK3, CDCA5, DRC1, NDRG1, CA14, CSNK1G3, VEGFD, SCUBE3, HNRNPU, GUK1, SPG7, PPP1R11, WASL, NUDT6, CFAP54, RUMY2, NUCB1, ANKRD11, VAMP1, PEX2, ZDHHC18,
N4BP1, PTX4, DLX5, DCUN1D4, DNAJC18, GPR156, PNRC2, PIGUP1, HBS1L, UQCC6, TCEA2, KLHL30, NODAL, SSBP2, TMEM255A, MAP4K1, TLR6, WWC3, SEPTIN10, MAD2L1BP, H2BC7, OR2H2, ASIP, TMEM126A, STAG3L2,
THOC5, DYNLL1, CACNB1, HAR1A, NDRG2, SOBP, SLC8A1-AS1, NDUFV1, BRD10, TRIM22, CD163L1, MCM3AP-AS1, PYGM, NAB1, LMAN2L, GIMAP5, TRAF3, TNIP3, MCU, FNTB, GTPBP4, CAP1, AMD1, SPOCK2, EFNA5,
PXN-AS1, ADGRB3, MSANTD3, MCM10, ECM1, GTSF1, S100PBP, RPS10P18, TGOLN2, ATP1B3, MTPAP, GK, ADORA2A-AS1, CLEC4G, MRPS11, TLE4, GBP1P1, ECHS1, CCNDBP1, DNM3, FAM170B, TPX2, CBL, YTHDF1, RXRA,
KRT35, ZFX-AS1, YWHAE, MBD4, LRP1, HOMER3, VIPAS39, SCHIP1, TOB2, DGKH, ACOT13, CLMAT3, ARHGAP17, CRYAB, KCTD9P1, GEMIN5, ARF6, STOML1, CCDC59, FAS, UBXN2B, MECR, EXOSC4, EIF4EBP2, SNRNP48,
DECR1, SNX15, ATP1B1P1, HNRNPCP2, SPTBN1, LINC00619, RPL26P9, CEACAMP5, CLDN11, RPS4XP7, EGFL7, LAMTOR3, KIAA0930, ZC3H3, SEPTIN7P7, STX11, PALB2, DCAKD, EGFLAM, EEF1AKMT1, TMEM230, CD28, PTPRG, GNAI1, SRRM1,
BTBD9, JAZF1, RNA5SP479, ARIH1, SPOCD1, MIR4269, ELOA3BP, BLOC1S3, SETP11, RPS10P14, MIR4477A, SLC9A9-AS1, FASTKD3, NIPA2P4, HLA-DPA2, TTL, PLEKHA3, RPL7P36, DHX36, CAVIN2, OR52K3P, HSPBP1, NUDCD3, SLC25A31, CXCR5,
MND1, AVPI1, CMTR1, BTN2A1, RBFOX2, SREBF1, COL4A5, DUSP6, MYCT1, NPM1P29, CASP8AP2, MCM3AP, ARC, MOSMO, RPS18P9, IMPDH1P10, BPTF, AZGP1P2, CNOT8, DPH3P1, PML, APEX2, CTIF, CRBN, THOC6,
NEK1, H4C11, IRAK3, PDLIM5, PDCD10, GPAT4, MLLT3, BRD3, ITGA10, MYO5A, CFAP45, WNT8A, AIG1, ZCCHC9, RBMS3, GABRB2, UBE2I, TRIM59, ERI1, CPVL, HSPA14, CRB1, IFIT5, EPB42, CDH5,
RPL7P22, SSH2, DHX29, NEMP2, RPS14P3, DHX8, CYBRD1, C5orf15, CEP19, DPEP3, GBE1, HDAC4, IFNA22P, SH3RF3, NTHL1, FBXW11P1, MGRN1, CABYR, TTC4P1, PTTG1, SDF2, POU3F2, SIPA1, HLA-DPA1, NUTF2

Gene set: pancreas
A large lobulated gland of vertebrates that secretes digestive enzymes and the hormones insulin and glucagon. (BRENDA Tissue and Enzyme Source Ontology, BTO_0000988)
